GO term: thigmotaxis
Species: Homo sapiens
Database: Gene Ontology annotations
Description: The directed movement of an organism along a spatial gradient of mechanical contact with solid surfaces, typically manifested as a preference for maintaining proximity to walls, edges, or boundaries.
Identifier: GO:0001966
Synonyms: taxis in response to touch stimulus
Parent terms: is a behavior
Aspect: biological process
Evidence codes: IEA electronic annotation

Genes annotated directly (3):
- EP300 (EP300 lysine acetyltransferase): involved in, IEA
- NLGN2 (neuroligin 2): involved in, IEA
- SCN11A (sodium voltage-gated channel alpha subunit 11): involved in, IEA
